seriously
Homo sapiens, Harmonizome dataset GeneRIF Biological Term Annotations

Set type: biological term
Association: gene-biological term associations from literature-supported statements describing functions of genes
Measurement: association by literature curation

Genes (10):
MSRB2, RARG, GCG, CXCR4, TIMELESS, RXRA, RARA, MSRA, PTPRC, MERTK
